# POLYPHENOL

Organism: Homo sapiens
Source: DGIdb

Targets (10):
- ABCB1 (ATP binding cassette subfamily B member 1): NCI
- CYP1A1 (cytochrome P450 family 1 subfamily A member 1): NCI
- DDIT3 (DNA damage inducible transcript 3): NCI
- DNMT1 (DNA methyltransferase 1): NCI
- ERBB2 (erb-b2 receptor tyrosine kinase 2): NCI
- IFNA1 (interferon alpha 1): NCI
- IL18 (interleukin 18): NCI
- MMP2 (matrix metallopeptidase 2): NCI
- TNF (tumor necrosis factor): NCI
- XDH (xanthine dehydrogenase): NCI
